protein lipidation (GO:0006497)
Mus musculus, miEAA, GO Annotations indirect mature

microRNAs (38):
- mmu-miR-129-5p
- mmu-miR-144-3p
- mmu-miR-149-5p
- mmu-miR-17-5p
- mmu-miR-20a-5p
- mmu-miR-214-3p
- mmu-miR-223-3p
- mmu-miR-24-3p
- mmu-miR-26a-5p
- mmu-miR-301b-3p
- mmu-miR-3059-5p
- mmu-miR-3105-5p
- mmu-miR-329-3p
- mmu-miR-33-3p
- mmu-miR-33-5p
- mmu-miR-335-3p
- mmu-miR-340-5p
- mmu-miR-342-3p
- mmu-miR-362-3p
- mmu-miR-377-3p
- mmu-miR-381-3p
- mmu-miR-425-5p
- mmu-miR-466f-3p
- mmu-miR-466i-3p
- mmu-miR-466m-3p
- mmu-miR-466o-3p
- mmu-miR-466q
- mmu-miR-467f
- mmu-miR-539-3p
- mmu-miR-669b-5p
- mmu-miR-669c-3p
- mmu-miR-669m-3p
- mmu-miR-6951-3p
- mmu-miR-7013-3p
- mmu-miR-7078-3p
- mmu-miR-7116-3p
- mmu-miR-758-3p
- mmu-miR-9-5p
